Organism: Xenopus tropicalis
Source: Alliance of Genome Resources disease annotations
Evidence codes: IEA electronic annotation

Associated genes (1):
- efnb1 (ephrin B1): implicated via orthology, IEA based on EFNB1 (Hsa), Efnb1 (Mmu)

Disease: craniofrontonasal syndrome
A syndrome that has material basis in mutation in the EFNB1 gene on chromosome Xq13 and is characterized in hemizygous males by hypertelorism and with greater severity in females by frontonasal dysplasia, craniofacial asymmetry, craniosynostosis, bifid nasal tip, grooved nails, wiry hair, and abnormalities of the thoracic skeleton.
Identifier: DOID:14737
Synonyms: CFND; CFNS; craniofrontonasal dysostosis; craniofrontonasal dysplasia; EFNB1-related condition
Parent terms: is a X-linked dominant disease; is a syndrome; is a Craniofacial Abnormalities
